Organism: Homo sapiens
Source: Enrichr library Rummagene signatures
Set type: gene sets mined from supplementary tables of open-access papers
Resource: https://rummagene.com/

Labelled up (1550):
AAGAB, AAK1, AARS1, AATF, ABCA5, ABCC3, ABCC4, ABI1, ABI2, ABLIM3, ABR, ACACA, ACADM, ACAP2, ACOT9, ACOXL, ACP6, ACSL3, ACTR10, ACVR2A, ADAM32, ADAM9, ADAMTSL5, ADCY9, ADD3,
ADK, AEBP2, AFAP1, AFDN, AFF1, AFTPH, AGAP1, AGBL3, AGFG1, AGK, AGO3, AGPS, AGTPBP1, AHCTF1, AHI1, AHNAK, AKAP10, AKAP11, AKT2, AKT3, ALDH3A2, ALG8, ALMS1, ALS2, AMBRA1,
AMD1, AMFR, AMMECR1L, ANKHD1, ANKHD1-EIF4EBP3, ANKIB1, ANKMY1, ANKRD11, ANKRD12, ANKRD13A, ANKRD13C, ANKRD17, ANKRD26, ANKRD46, ANLN, ANO10, ANO6, ANXA2, ANXA2P2, AOPEP, AP1G1, AP3B1, AP3M1, API5, APLF,
APPBP2, AQR, ARAP2, ARCN1, AREL1, ARFGAP2, ARFGEF2, ARHGAP10, ARHGAP12, ARHGAP15, ARHGAP17, ARHGAP26, ARHGAP29, ARHGAP32, ARHGAP5, ARHGAP8, ARHGEF10L, ARHGEF12, ARHGEF28, ARHGEF7, ARID1A, ARID4B, ARIH1, ARL1, ARL13B,
ARMC9, ARPC1A, ARPC2, ASAP1, ASAP2, ASCC3, ASH1L, ASH2L, ASPH, ASPHD1, ATAD2B, ATE1, ATF6, ATG4B, ATG4C, ATG7, ATL3, ATM, ATP11A, ATP2C1, ATP6V1D, ATRX, ATXN1, ATXN10, ATXN2,
ATXN2L, ATXN7, AURKA, AVL9, AXIN1, AXL, AZIN1, B3GALNT2, B3GNT3, B4GALT5, B4GALT6, BACH1, BAIAP2, BAIAP2L1, BANP, BARD1, BAZ1A, BAZ1B, BAZ2A, BBS9, BBX, BCAR3, BCKDHB, BCKDK, BCLAF3,
BDP1, BFAR, BICD1, BIRC6, BMAL2, BMPR2, BNIP3, BPTF, BRAF, BRAP, BRCA1, BRD10, BRD2, BRIP1, BROX, BRWD1, BRWD3, BTBD10, BTBD7, BUB1, BUB1B, BUD23, BZW2, CABIN1, CAMKMT,
CAMSAP2, CANX, CAPRIN1, CARD11, CARF, CARHSP1, CARNMT1, CASK, CASP8AP2, CASP9, CATSPERB, CBLB, CCAR1, CCDC134, CCDC137, CCDC138, CCDC146, CCDC150, CCDC18, CCDC47, CCDC7, CCDC77, CCDC91, CCDC93, CCNT2,
CCNYL1, CCNYL2, CCNYL3, CCSER2, CCT2, CCT3, CCT6A, CCZ1, CCZ1B, CD44, CD46, CDC123, CDC14A, CDC14B, CDC14C, CDC16, CDC27, CDC42, CDC42BPB, CDK13, CDK14, CDK5RAP2, CDK8, CDKAL1, CDKL5,
CDYL, CEBPZ, CELSR1, CENPK, CENPN, CEP128, CEP162, CEP192, CEP20, CEP295, CEP350, CEP70, CEP76, CEP85, CEP89, CEP95, CERS6, CFAP251, CFAP44, CFAP69, CFDP1, CFLAR, CHD1, CHD2, CHD8,
CHEK2, CHMP6, CHURC1-FNTB, CIT, CKAP5, CLASP1, CLASP2, CLASRP, CLCN3, CLEC16A, CLIP1, CLIP4, CLNS1A, CLOCK, CMC1, CNN2, CNOT10, CNOT11, CNOT2, CNOT6, CNTLN, CNTRL, COG2, COG3, COL12A1,
COL4A5, COL5A1, COP1, COPG1, CORO2A, CPAP, CPLANE1, CPNE8, CPSF1, CPSF6, CREBBP, CREBRF, CRELD1, CRIM1, CROT, CSDE1, CSGALNACT1, CSNK1G3, CSPP1, CSRP1, CSTF3, CTAGE1, CTAGE15, CTAGE4, CTAGE6,
CTAGE8, CTAGE9, CTBP2, CTCF, CTDP1, CTDSPL2, CTH, CTIF, CTNNA1, CTPS1, CUL2, CUL3, CUL4A, CUL9, CYBC1, CYRIB, DAGLB, DARS1, DAZAP1, DCAF17, DCAF6, DCBLD2, DCP2, DCTD, DCUN1D4,
DDHD1, DDX19B, DDX21, DDX6, DDX60, DEAF1, DEK, DENND1A, DENND1B, DENND2A, DENND4A, DENND4C, DENND5B, DEPDC5, DGKE, DHRS3, DHTKD1, DHX29, DHX36, DHX8, DHX9, DIAPH2, DIAPH3, DIP2B, DISC1,
DKC1, DLG1, DMC1, DMXL1, DNA2, DNAAF11, DNAH11, DNAH14, DNAH17, DNAI4, DNAJC1, DNAJC11, DNAJC3, DNAJC5, DNM1L, DNM2, DNMT3A, DOCK1, DOCK3, DOCK5, DOCK8, DOP1A, DOP1B, DPP8, DPY19L4,
DPYD, DSP, DTL, DTWD2, DUSP16, DYM, DYNC1H1, DYNC2H1, DYNC2I1, DYRK1A, E2F3, EAPP, ECPAS, ECT2, EDC3, EDEM1, EFCAB3, EFCAB6, EFR3A, EFTUD2, EHBP1, EHMT1, EIF4B, EIF4G3, EIF5B,
ELK4, ELMOD3, ELP3, EMC2, EML4, EMSY, ENAH, ENGASE, EP300, EP400, EPB41, EPB41L1, EPB41L5, EPHA4, EPN2, EPRS1, EPS15, ERBIN, ERC1, ERCC4, ERCC6, ERCC6L2, ERI3, ERICH1, ERO1A,
ESCO1, ESRP1, ESYT2, ETFA, EVI5, EVL, EXO1, EXOC1, EXOC4, EXOC6B, EXT2, EYA1, EZH2, FAF1, FAM114A2, FAM120A, FAM120B, FAM13B, FAM169A, FAM185A, FAM193A, FAM20B, FAM234A, FAM53B, FAM91A1,
FANCA, FANCB, FANCL, FARP2, FARSA, FASTKD1, FAT1, FBXL13, FBXL17, FBXL4, FBXO11, FBXO7, FBXW11, FBXW7, FCHO2, FCHSD2, FER, FGD4, FGGY, FIG4, FIP1L1, FKBP10, FKBP8, FLNB, FLVCR1,
FMN1, FN1, FNBP1L, FNDC3A, FNDC3B, FNTB, FOCAD, FOXK2, FOXO3, FOXP1, FRYL, FTO, FUT8, FXR1, FYTTD1, G2E3, G3BP1, G3BP2, GABPB1, GABPB2, GANAB, GAPVD1, GARRE1, GATAD2B, GDA,
GDAP2, GDI2, GDPD1, GEMIN2, GFM2, GFPT1, GIGYF2, GIT2, GK5, GLCCI1, GLE1, GLG1, GLS, GLYR1, GNAO1, GNB1, GNL3, GNPTAB, GOLGA3, GOLM2, GOLPH3, GON4L, GOSR1, GPATCH2L, GPBP1L1,
GPCPD1, GPD2, GPHRA, GPHRB, GPSM2, GRB10, GREB1L, GRHL2, GRHPR, GRIN2D, GRK4, GRSF1, GSAP, GSE1, GSK3B, GSPT1, GSTK1, GTF2H1, HABP4, HACD3, HACE1, HADHB, HAUS4, HAUS6, HDAC8,
HDAC9, HDGFL3, HDLBP, HEATR5A, HECTD1, HERC1, HERC4, HGSNAT, HIBADH, HIF1A, HIP1, HIVEP3, HK1, HKDC1, HLCS, HMGA2, HMGCS1, HNRNPA1, HNRNPA1L2, HNRNPA1L3, HNRNPU, HOMER1, HOMER3, HOOK3, HPS5,
HSDL2, HSPA4, HSPG2, HTATSF1, HTT, HUWE1, HYCC1, HYDIN, IARS1, IARS2, ICE1, IDS, IFT172, IFT38, IFT52, IFT80, IFT81, IGF2R, IGSF11, IL20RB, ILF2, ILKAP, IMPACT, ING5, INO80,
INO80C, INPP4B, INTS10, INTS13, INTS6, INTS8, IPO11, IPO7, IPO8, IQCK, IREB2, ISY1, ISY1-RAB43, ITCH, ITGB3BP, ITPKC, ITPR2, ITPRID2, JCAD, JMJD4, KANK1, KANSL1, KANSL1L, KAT6B, KAT7,
KATNBL1, KCNH2, KCTD15, KDM1A, KDM2A, KDM2B, KDM3B, KDM4B, KDM5A, KDM7A, KEAP1, KHDRBS1, KIAA0319, KIAA0753, KIAA0825, KIAA1217, KIAA1328, KIF11, KIF13A, KIF15, KIF18A, KIF1B, KIF20B, KIF21A, KIF2C,
KIF3B, KLC1, KLHDC4, KLHL2, KLHL5, KLHL7, KLHL8, KLK6, KMT2A, KMT2C, KMT2E, KMT5B, KNTC1, KPNA3, KPNB1, KRABD5, KTN1, KYNU, L2HGDH, LARP1B, LARP4, LARP4B, LCLAT1, LCOR, LDHA,
LDLR, LDLRAD3, LEO1, LEPROTL1, LIFR, LIMCH1, LIN9, LMBR1, LMBRD1, LMNB1, LMTK2, LNX2, LONP2, LPAR1, LPCAT1, LPGAT1, LRBA, LRCH3, LRIF1, LRIG2, LRP5, LRP6, LRPPRC, LSM14A, LTBP1,
LTBP2, LTN1, LUC7L2, MACF1, MACO1, MACROD1, MAD1L1, MAEA, MAGI1, MAGI3, MAML2, MAN1A2, MAN2A1, MANBA, MAP2, MAP2K4, MAP2K5, MAP3K1, MAP3K13, MAP3K4, MAP3K5, MAP3K7, MAP4, MAP4K3, MAP7D3,
MAPK1, MAPK14, MAPK8IP3, MAPK9, MAPKAP1, MAPKBP1, MARCHF6, MARK3, MARK4, MASTL, MATN2, MATR3, MBD5, MBOAT2, MCM4, MCM8, MCU, ME1, ME2, ME3, MED13, MED13L, MEI1, MEIS3, MEIS3P1,
MEIS3P2, MELK, MELTF, MEMO1, METTL3, MFSD11, MFSD8, MGA, MIA2, MIB1, MICU3, MID1, MIER1, MIGA1, MIOS, MIPOL1, MKLN1, MLF1, MLH3, MLLT10, MNAT1, MPZL1, MROH1, MRPS35, MRTFA,
MSH2, MSH3, MTA1, MTA3, MTDH, MTF1, MTHFD1, MTHFD2L, MTMR3, MTO1, MTR, MTRF1, MTUS1, MUC16, MUC4, MVB12B, MVP, MYBL1, MYCBP2, MYH9, MYO10, MYO1C, MYO1E, MYO6, MYO9A,
MYO9B, MYOF, MYPN, NAA15, NAA16, NAA25, NAA40, NAB1, NAPB, NAPEPLD, NARS2, NAV1, NAV3, NAXD, NBAS, NBEA, NBEAL1, NBN, NCAPG, NCAPG2, NCAPH, NCEH1, NCKAP1, NCKAP5L, NCOA1,
NCOA2, NCOA4, NCOA6, NCOR1, NCOR2, NDST1, NDUFA10, NDUFA9, NDUFS4, NEBL, NEDD4, NEDD4L, NEIL3, NEK1, NEK11, NEK4, NEK6, NEK9, NEMF, NF1, NF2, NFAT5, NFE2L2, NFIA, NHSL1,
NIN, NIPBL, NIPSNAP2, NLRP2, NLRP7, NOL12, NOP56, NOP58, NOPCHAP1, NOTCH1, NOXRED1, NPEPPS, NPHP1, NPHP3, NPHP4, NPRL3, NR2C1, NR3C1, NRDC, NRF1, NRIP1, NSD2, NSD3, NSF, NSUN2,
NUCB1, NUDT9, NUP133, NUP153, NUP155, NUP160, NUP214, NUP37, NUP54, NUP98, NUSAP1, NUTF2, NVL, OBSCN, ODF2L, ODR4, OFD1, OGDH, OMA1, ORC2, ORC5, OSBPL11, OSMR, OXNAD1, OXR1,
PAFAH1B1, PAFAH1B2, PAIP2, PAK1, PAK1IP1, PALB2, PALLD, PALS1, PAM, PAN3, PANK2, PANK3, PAPOLA, PAPOLG, PAPSS1, PARD3, PARL, PARP1, PARP2, PARP4, PATJ, PBRM1, PCCB, PCDH7, PCF11,
PCID2, PCLO, PCM1, PCNT, PCNX1, PCNX2, PCNX4, PCSK6, PDCD11, PDCD4, PDE8A, PDHX, PDIA6, PDPR, PDS5A, PDS5B, PFDN2, PHACTR2, PHACTR4, PHC3, PHF14, PHF2, PHF20, PHF20L1, PHF6,
PHKB, PHLDB2, PHLDB3, PIAS2, PIBF1, PICALM, PIGN, PIK3CB, PIK3R3, PIKFYVE, PITPNA, PITPNM2, PITRM1, PKN2, PKNOX1, PLA2G4A, PLD1, PLEKHA5, PLEKHM1, PLEKHM3, PLOD2, PLXNA2, PMM1, PMS1, PMS2,
PNPT1, POC1B, POGZ, POLB, POLD1, POLE2, POLI, POLR3A, POT1, PPFIA1, PPHLN1, PPID, PPM1B, PPM1D, PPME1, PPP1R13B, PPP1R21, PPP1R9A, PPP2R3B, PPP2R5E, PPP3CA, PPP3CB, PPP4R1, PPP4R3A, PPP6R3,
PRC1, PRELID2, PRKAR1B, PRKCZ, PRKDC, PRPF6, PRPSAP2, PRR11, PRRC2B, PRRC2C, PRUNE1, PSD3, PSMD1, PSME3, PSME3IP1, PSME4, PTAR1, PTBP2, PTBP3, PTDSS1, PTER, PTGES3, PTGR1, PTK2, PTK7,
PTPN12, PTPN13, PTPN2, PTPN4, PTPRK, PTPRM, PTPRU, PTTG1IP, PUM1, QSOX1, QTMAN, R3HCC1L, R3HDM2, RAB18, RAB21, RAB27A, RAB2A, RAB3GAP1, RAB3IP, RAB5A, RAB5IF, RAB6A, RAB6C, RAB6D, RAB7A,
RABEP1, RABGAP1, RABGAP1L, RACGAP1, RAD18, RAD23B, RAD52, RAD54B, RALBP1, RALGAPA1, RALGPS1, RALGPS2, RANBP2, RANBP9, RANGAP1, RAP1GAP2, RAPGEF2, RAPGEF5, RAPGEF6, RARS1, RASAL2, RAVER2, RBBP8, RBL1, RBM26,
RBM27, RBM33, RBM39, RC3H1, RC3H2, RCAN3, RCOR1, RDH11, REPS1, RERE, RETSAT, REV1, RFWD3, RGL3, RHBDD1, RHOBTB3, RHOF, RIC8B, RICTOR, RIN3, RIPK1, RLF, RMND1, RNF10, RNF111,
RNF13, RNF149, RNF169, RNF170, RNGTT, ROCK2, RPA1, RPAP2, RPH3AL, RPN1, RPN2, RPRD1A, RPS5, RPS6KA6, RPS6KC1, RSF1, RSL1D1, RTF1, RTF2, RTTN, RUFY1, RUFY2, RUNX1, RUSC2, RUVBL2,
RYK, SAFB, SAFB2, SAMD11, SAMD4A, SANBR, SAP130, SARNP, SATB2, SAXO6, SBF2, SBNO1, SBNO2, SCAF8, SCAMP1, SCAPER, SCFD1, SCLT1, SCNN1A, SCYL2, SDCCAG8, SEC11A, SEC23B, SEC24A, SEC24B,
SEC31A, SEC61A1, SEC63, SELENOI, SEMA4B, SENP6, SEPTIN10, SERGEF, SERINC2, SETBP1, SETD2, SETD7, SETDB1, SETX, SF3B3, SFMBT1, SFMBT2, SFSWAP, SFXN1, SGPL1, SH3BP1, SH3KBP1, SH3RF1, SHANK2, SHANK3,
SHC3, SHPRH, SHQ1, SIDT2, SIN3A, SINHCAF, SKA3, SKAP2, SKIL, SKP2, SLAIN2, SLC22A15, SLC25A16, SLC25A30, SLC25A32, SLC25A43, SLC30A5, SLC30A9, SLC33A1, SLC35D2, SLC38A1, SLC38A10, SLC39A9, SLC4A1AP, SLC6A6,
SLC71A1, SLC7A1, SLC8B1, SLCO1B1, SLCO1B3, SLCO1B7, SLF2, SLK, SLMAP, SLTM, SLX4IP, SMAD2, SMAP2, SMARCA4, SMARCC1, SMC3, SMC4, SMG1, SMG6, SMURF1, SMYD3, SMYD4, SND1, SNTB2, SNX1,
SNX13, SNX14, SNX27, SNX29, SNX29P2, SNX4, SNX5, SOAT1, SOS2, SOX13, SP100, SP3, SPAG16, SPAG9, SPATA13, SPATA7, SPECC1, SPECC1L, SPG11, SPG21, SPG7, SPICE1, SPIRE1, SPPL3, SPTAN1,
SPTLC2, SRBD1, SRCAP, SRGAP1, SRGAP2, SRP72, SRPK1, SRSF4, SSH2, STAG1, STAMBPL1, STAP2, STAU1, STAU2, STIL, STIM1, STIP1, STK11, STK24, STK3, STK38, STK39, STK4, STRAP, STRN3,
STX5, STX6, STXBP4, STXBP5, SUCLA2, SUGP1, SUMF1, SUN3, SUPT20H, SUSD1, SUZ12, SVIL, SWAP70, SWT1, SYNCRIP, SYNE2, SYTL2, TAB3, TACC1, TANK, TAOK1, TAOK3, TARBP1, TASOR, TASP1,
TATDN1, TAX1BP1, TBC1D1, TBC1D12, TBC1D17, TBC1D19, TBC1D22A, TBC1D23, TBC1D31, TBC1D32, TBCD, TBCE, TBCEL, TBCK, TBK1, TBL1XR1, TBPL1, TCF12, TCFL5, TDRD3, TEP1, TET2, TET3, TEX10, TFB2M,
TFCP2, TFDP2, TFG, TGS1, THADA, THOC1, THOC2, THUMPD3, TIAM1, TIAM2, TIMM23, TIMM23B, TIMM9, TIMMDC1, TJP1, TJP2, TLK1, TLK2, TM7SF3, TM9SF2, TM9SF3, TMC4, TMC5, TMEM128, TMEM165,
TMEM181, TMEM245, TMEM38B, TMEM62, TMEM63B, TMEM68, TMEM87B, TMOD3, TMPO, TMTC2, TMTC3, TNPO1, TNPO3, TNRC6A, TNRC6B, TNS3, TOGARAM1, TOM1L1, TOP2A, TOP2B, TOR1B, TOX2, TP53BP1, TP53BP2, TPM3,
TPX2, TRA2B, TRAF3, TRAPPC8, TRAPPC9, TRERF1, TRIM16, TRIM16L, TRIM24, TRIM33, TRIO, TRIP11, TRIP12, TRPM7, TRUB1, TSG101, TSLIG1, TSN, TSPAN15, TSR1, TTBK2, TTC13, TTC14, TTC27, TTC3,
TTC9C, TTF2, TUBGCP4, TUSC3, TUT4, TXNRD1, TYW1, TYW1B, UAP1, UBA2, UBAP2, UBASH3B, UBE2D2, UBE2K, UBE2Q2, UBE3A, UBE3C, UBE3D, UBN2, UBQLN1, UBR3, UBR5, UBXN2A, UBXN7, UCHL3,
UEVLD, UGDH, UGGT1, UGGT2, UHRF2, ULK4, UPF2, UQCRC2, USO1, USP1, USP25, USP3, USP33, USP34, USP36, USP37, USP39, USP4, USP42, USP43, USP46, USP48, USP53, USP54, USP6NL,
USP7, USP8, UTP18, UTP4, UTRN, UVRAG, UXS1, VAMP3, VCL, VIRMA, VMP1, VPS13A, VPS13B, VPS13C, VPS13D, VPS35, VPS36, VPS37A, VPS50, VPS8, VRK1, VRK2, VTI1A, VWA8, WASHC2A,
WASHC2C, WDFY1, WDPCP, WDR1, WDR12, WDR26, WDR33, WDR36, WDR37, WDR41, WDR44, WDR59, WDR7, WDR70, WDR74, WDSUB1, WFDC3, WNK1, WWC1, WWOX, XPO1, XPO5, XPR1, XRCC5, XRN1,
XRN2, YAF2, YAP1, YARS1, YEATS2, YIPF1, YLPM1, YME1L1, YWHAE, YY1AP1, ZBTB11, ZBTB20, ZBTB35, ZC3H12C, ZC3H13, ZC3H18, ZCCHC2, ZCCHC7, ZDHHC20, ZDHHC7, ZFAND6, ZFC3H1, ZFHX3, ZFR, ZFYVE27,
ZFYVE9, ZGRF1, ZKSCAN1, ZMYM2, ZMYM4, ZMYND8, ZNF106, ZNF143, ZNF148, ZNF236, ZNF280D, ZNF292, ZNF346, ZNF398, ZNF483, ZNF512, ZNF606, ZNF638, ZNF791, ZNF800, ZNF839, ZNFX1, ZSWIM6, ZW10, ZZZ3

Set: PMC10357880-13048 2023 1170 MOESM1 ESM.xlsx-up T1 Vs NC-Unnamed 2
Study: PMC10357880
